# autosomal recessive nonsyndromic deafness 9

Organism: Homo sapiens
Source: Rat Genome Database disease ontology annotations
Evidence codes: EXP inferred from experiment; IAGP association of genotype and phenotype; ISO sequence orthology; ISS sequence or structural similarity

An autosomal recessive nonsyndromic deafness that is characterized by prelingual onset with usually severe to profound, stable hearing loss and has material basis in mutation in the OTOF gene on chromosome 2p23.

Genes annotated directly (7):
- COQ8A (coenzyme Q8A): IAGP from ClinVar PMID:24218524
- H1-4 (H1.4 linker histone, cluster member): IAGP from ClinVar PMID:25081361
- MT-TL1 (mitochondrially encoded tRNA leucine 1 (UUA/G)): IAGP from ClinVar PMID:10799437
- MYO15A (myosin XVA): IAGP from ClinVar PMID:25741868
- OTOF (otoferlin): EXP from CTD; IAGP from ClinVar; IAGP from OMIM; 31 more
- RAI1 (retinoic acid induced 1): IAGP from ClinVar PMID:25741868
- SLC17A8 (solute carrier family 17 member 8): IAGP from ClinVar PMID:27068579

Genes annotated directly: IAGP from ClinVar (4):
- DIAPH1 (diaphanous related formin 1)
- TBC1D24 (TBC1 domain family member 24)
- CEP135 (centrosomal protein 135)
- SLC52A2 (solute carrier family 52 member 2)

Identifier: DOID:0110535
Synonyms: AUDITORY NEUROPATHY SPECTRUM DISORDER; autosomal recessive deafness 9; AUTOSOMAL RECESSIVE NONSYNDROMIC HEARING LOSS 9; DFNB9; NEUROSENSORY NONSYNDROMIC RECESSIVE DEAFNESS 9; NRSD9
Parent terms: is a autosomal recessive nonsyndromic deafness; is a Auditory Neuropathy
